Organism: Homo sapiens
Source: Enrichr library Azimuth 2023
Set type: marker genes of a cell type
Resource: https://azimuth.hubmapconsortium.org/

Genes (9):
- GBP5 (guanylate binding protein 5)
- TNFRSF1B (TNF receptor superfamily member 1B)
- GBP2 (guanylate binding protein 2)
- TNFRSF25 (TNF receptor superfamily member 25)
- TNFRSF4 (TNF receptor superfamily member 4)
- TNFRSF18 (TNF receptor superfamily member 18)
- CSF1 (colony stimulating factor 1)
- LCK (LCK proto-oncogene, Src family tyrosine kinase)
- CD2 (CD2 molecule)

Gene list: Tonsil-L2-Eff-Tregs
